Gene list: phosphoprotein phosphatase activity
Species: Homo sapiens
Database: Harmonizome dataset GO Molecular Function Annotations 2015
Description: Catalysis of the reaction: a phosphoprotein + H2O = a protein + phosphate. Together with protein kinases, these enzymes control the state of phosphorylation of cell proteins and thereby provide an important mechanism for regulating cellular activity. (Gene Ontology, GO_0004721)
Link: http://amigo.geneontology.org/amigo/term/GO:0004721
Set type: molecular function

Genes (163):
MTMR2 DUSP5 PPP3CA CTDSPL ILKAP DUSP4 PTPRT CDC14A MTM1 DUSP14 PPM1G PTPRS PPP1CA PTPRB CTDSP2 MTMR14 CPPED1 PTPN21 PPP1CB DUSP12 PTPRG DUSP9 PPM1F CTDP1 PTPN5
PPM1E DNAJC6 PPA2 LCK CDC25A PHLPP1 PPP3R1 PGP PTPN6 DUSP22 MTMR4 PTPN9 DUSP21 TIMM50 PTP4A2 PTPRU PPP2R5D DLGAP5 SSH3 DUSP16 PTPN7 PPP1CC PTPN13 PPM1M SSU72
CAMK2G CDC14B DUSP6 PTPRN2 UBLCP1 TPTE CDC25C SBF1 PTPRA EYA1 PPP2CA DUSP8 STYX DUSP19 PPP2CB MDP1 PPP4C PHPT1 PTPRM PPM1B PPP4R1 DUSP2 DUSP7 PTPRN MTMR8
EYA2 PPEF2 PTPRK PLPP2 CDKN3 DUSP29 PTPRZ1 DUSP15 PTP4A3 PPM1K TPTE2 PPP6C PDP1 PPP5C PTPN20 DUSP10 PTPN4 CTDSP1 PPP1R3B PTPN14 PTPN23 MTMR3 MTMR7 DUSP18 DUSP3
PTPRD PPM1H TNS2 PTPRE STYXL1 PTPRR MAP2K1 RPAP2 DLG1 PGAM5 PHLPP2 PTPRC PTPN11 MTMR6 STYXL2 PTPRF PTP4A1 UBASH3B PPP1R3D SSH1 CYCS PPM1N PPM1L PTPMT1 PTPN3
DUSP1 CTDNEP1 PPP2R1A PDP2 PTPN22 DUSP11 PPM1A CTDSPL2 PPP3CC DUSP26 PPM1J PLPP3 PTPRJ PPP3CB CDC25B ACP1 SSH2 PPP1R3C DUSP13B MTMR1 PTPRO PTPN2 EYA3 PTPN12 PTPN1
PTPDC1 DUSP23 PPM1D DUSP28 PPTC7 PTEN PPEF1 PDXP RNGTT PTPN18 PPP2R2A EYA4 HACD2
